# queuosine nucleosidase activity

Organism: Dictyostelium discoideum
Source: Gene Ontology annotations
Aspect: molecular function
Evidence codes: ISS sequence or structural similarity

Catalysis of the reaction: queuosine 5'-phosphate + H2O = queuine + D-ribose 5-phosphate.

Genes annotated directly (1):
- DDB_G0288723 (UPF0553 family protein): enables, ISS

Identifier: GO:0106432
Synonyms: queuosine nucleoside glycosylase; tRNA queuosine nucleoside glycosylase
Parent terms: is a purine nucleosidase activity
